PMC9582489-crt-2021-963 S2-Table.pdf-3-EPHA3 EPHA3
Homo sapiens, Enrichr library Rummagene kinases

Study: PMC9582489
Set type: gene sets mined from supplementary tables of open-access papers
Resource: https://rummagene.com/

Genes (42):
FGFR1, FGFR4, EZH2, FANCF, EZR, ERCC5, FBXW7, FAT1, EWSR1, ERCC2, ETV1, FLT1, ERCC3, ERBB2, FANCA, FANCM, FOXL2, EXT2, FLT3, FGF19, FGFR2, FOXA1, FANCD2, FANCE, FANCL,
ESR1, FH, EPHA5, ETV5, FANCC, FANCI, FGFR3, ETV6, ERBB3, FLT4, ERCC4, ERCC1, ERBB4, FANCG, EXT1, ETV4, FLCN
